# SNAPC3

Organism: Homo sapiens
Source: Harmonizome dataset Pathway Commons Protein-Protein Interactions
Set type: interacting protein
Association: protein-protein associations from low-throughput or high-throughput protein-protein interaction data
Measurement: association by data aggregation

small nuclear RNA activating complex, polypeptide 3, 50kDa.  (NCBI Entrez Gene Database, 6619)

Genes (10):
ENO1, GRB2, MAX, MYC, RB1, SNAPC1, SNAPC2, TAF1, UBC, UBD

Link: http://www.ncbi.nlm.nih.gov/gene/6619
